microRNA set: Synrg
Species: Mus musculus
Database: miEAA, miRTarBase mature

microRNAs (15):
mmu-miR-1896 mmu-miR-1954 mmu-miR-3097-3p mmu-miR-329-3p mmu-miR-3473d mmu-miR-362-3p mmu-miR-466f-3p mmu-miR-466i-3p mmu-miR-466q mmu-miR-467f mmu-miR-544-5p mmu-miR-669c-3p mmu-miR-674-5p mmu-miR-682 mmu-miR-717
